# dichotomous subdivision of terminal units involved in salivary gland branching

Organism: Rattus norvegicus
Source: Gene Ontology annotations
Aspect: biological process
Evidence codes: ISO sequence orthology

The process in which a salivary epithelial cord bifurcates at its end.

Genes annotated directly: acts upstream of or within, ISO (5):
Nrp1, Plxna1, Plxnd1, Sema3a, Sema3c

Identifier: GO:0060666
Parent terms: is a dichotomous subdivision of an epithelial terminal unit; part of branching involved in salivary gland morphogenesis
